microRNA set: UBA3
Species: Homo sapiens
Database: miEAA, miRTarBase mature

microRNAs (2):
- hsa-miR-155-5p
- hsa-let-7b-5p
